# agomelatine

Organism: Homo sapiens
Source: DrugCentral

Targets (5):
- MTNR1A (melatonin receptor 1A): pKi 10; gpcr
- HTR2A (5-hydroxytryptamine receptor 2A): antagonist; pKi 5.4; gpcr
- HTR2C (5-hydroxytryptamine receptor 2C): antagonist; mechanism of action; pKi 6.2; gpcr
- MTNR1B (melatonin receptor 1B): pKi 10; gpcr
- HTR2B (5-hydroxytryptamine receptor 2B): antagonist; pKi 6.6; gpcr
